membrane lipid biosynthetic process (GO:0046467)
Caenorhabditis elegans, WormEnrichr library GO Biological Process GeneRIF Predicted zscore

Set type: genes predicted for the term from their co-expression with genes already linked to it

Genes (200):
K10D3.4, F07A11.4, mct-4, dhs-5, egl-44, clip-1, lpr-4, C14A4.12, F14B8.5, ifb-1, C26D10.6, fln-2, lin-14, kvs-5, slo-1, soc-2, hir-1, cor-1, lim-8, C34F6.10, dnbp-1, exc-5, jph-1, H10E21.5, nhr-45,
hum-6, saeg-1, syd-1, deb-1, F13D2.1, rig-3, unc-53, nrx-1, ncs-2, plc-1, plx-2, pat-2, gly-6, F21D12.3, unc-82, bre-1, rrc-1, kin-1, C05C8.7, mig-39, inx-15, dre-1, lfe-2, slo-2, kin-2,
ptp-1, gfrl-1, atf-4, ifd-1, subs-4, F44E2.4, unc-9, ifo-1, Y54F10AM.8, lim-9, fdgt-1, frm-3, pmp-2, eps-8, bar-1, T28D6.4, bam-2, lron-3, inx-12, nkb-1, vab-19, syg-1, spv-1, F42C5.9, wdr-62,
shn-1, T13H5.1, lev-10, aex-3, egl-10, haf-4, rhgf-1, Y9C2UA.1, ampd-1, Y55B1BL.1, tmem-24, lntl-1, acy-3, clc-8, ncx-2, unc-52, C26B9.3, lin-18, W05B5.1, nlg-1, lin-2, unc-18, F09B12.3, rpy-1, samt-1,
rig-6, cpna-5, ZC247.2, abts-3, blmp-1, K02G10.5, alp-1, cka-2, pde-4, mrp-1, nkb-3, D2092.4, B0198.3, pat-12, T23F2.2, fig-1, R07E3.1, zfh-2, oac-46, F20G2.3, C35C5.10, itx-1, unc-49, tpa-1, lpr-5,
inx-1, tax-6, sgca-1, ZC190.4, hif-1, fut-8, kin-29, gei-1, pes-7, T19B10.5, klp-4, egl-19, F13D11.4, unc-83, K05F1.6, mans-2, mpz-1, exc-7, ifp-1, maph-1.1, C05D12.1, F28E10.1, nrfl-1, nhl-1, C01B10.11,
nep-2, spon-1, ptr-14, inx-5, unc-2, prmn-1, gbb-1, tbc-7, K08B12.1, test-1, nhx-9, F32B5.7, unc-64, inx-13, ace-2, H11E01.3, Y106G6H.1, unc-43, tom-1, hum-4, gpa-17, dpf-1, kcc-2, rskn-2, T19D12.6,
egl-15, eff-1, lpr-6, vha-20, camt-1, cutl-26, pan-1, hlb-1, unc-36, C14H10.3, pitp-1, atgp-1, dep-1, egl-8, unc-14, nep-21, lec-3, hda-4, F26E4.3, inx-16, C52G5.2, egl-13, ceh-18, dlk-1, ifb-2
